Organism: Homo sapiens
Source: Harmonizome dataset HMDB Metabolites of Enzymes
Set type: metabolite
Association: protein-metabolite associations by manual literature curation
Measurement: association by literature curation

Genes (34):
APOA1, APOA4, APOA5, APOB, APOC3, APOE, CD36, CEL, CES1, CETP, CPT1A, CPT1B, CPT2, DGAT1, DGAT2, LIPA, LIPC, LIPE, LIPF, LIPG, LPL, MGLL, MOGAT1, MOGAT2, MOGAT3,
MTTP, P4HB, PLB1, PNLIP, PNLIPRP1, PNLIPRP2, PNPLA3, PNPLA4, SLC27A1

Set: TG(22:1(13Z)/22:6(4Z,7Z,10Z,13Z,16Z,19Z)/20:3n6)
Link: http://www.hmdb.ca/metabolites/HMDB51889
